Organism: Homo sapiens
Source: DrugCentral

Targets (8):
- CSF1R (colony stimulating factor 1 receptor): pIC50 6.31; kinase
- FLT3 (fms related receptor tyrosine kinase 3): pIC50 6.47; kinase
- FLT4 (fms related receptor tyrosine kinase 4): pIC50 6.56; kinase
- JAK1 (Janus kinase 1): inhibitor; mechanism of action; pIC50 8; kinase
- JAK2 (Janus kinase 2): inhibitor; pIC50 7.55; kinase
- JAK3 (Janus kinase 3): inhibitor; pIC50 6.09; kinase
- KCNH2 (potassium voltage-gated channel subfamily H member 2): pIC50 4.07; ion channel
- TYK2 (tyrosine kinase 2): inhibitor; pIC50 6.94; kinase

Compound: filgotinib
